Organism: Homo sapiens
Source: Harmonizome dataset PFOCR Pathway Figure Associations 2024
Set type: pathway
Association: protein-pathway associations extracted from figures in published literature
Measurement: association by literature curation

Genes (8):
ATG10 ATG12 ATG3 ATG5 ATG7 C3 FADD MTOR

Gene set: PMC2814429__F2
Regulation of autophagy and apoptosis (Pathway Figure Optical Character Recognition, )
Study: PMC2814429
Link: https://pfocr.wikipathways.org/figures/PMC2814429__F2.html
